Organism: Xenopus tropicalis
Source: Alliance of Genome Resources disease annotations
Evidence codes: IEA electronic annotation

Associated genes (2):
- suco (SUN domain containing ossification factor): implicated via orthology, IEA based on Suco (Mmu)
- ifitm5 (interferon induced transmembrane protein 5): implicated via orthology, IEA based on IFITM5 (Hsa), Ifitm5 (Mmu)

Disease: osteogenesis imperfecta type 5
An osteogenesis imperfecta that has material basis in mutation in the IFITM5 gene on chromosome 11p15.
Identifier: DOID:0110344
Synonyms: IFITM5-RELATED CONDITION; OI5; OI, TYPE V; osteogenesis imperfecta type V
Parent terms: is a autosomal dominant disease; is a osteogenesis imperfecta
